inositol-1,3,4-trisphosphate 1-phosphatase activity
Mus musculus, Gene Ontology annotations

Catalysis of the reaction: D-myo-inositol 1,3,4-trisphosphate + H2O = myo-inositol 3,4-bisphosphate + phosphate.

Identifier: GO:0052829
Parent terms: is a inositol trisphosphate phosphatase activity
Aspect: molecular function
Evidence codes: ISS sequence or structural similarity

Genes annotated directly (1):
- Inpp1 (inositol polyphosphate-1-phosphatase): enables, ISS
